Organism: Homo sapiens
Source: Orphanet rare diseases and associated genes

Associated genes (2):
- ITGB4 (integrin subunit beta 4): disease-causing germline mutation(s), PMID:11328943 PMID:20301336
- ITGA6 (integrin subunit alpha 6): disease-causing germline mutation(s), PMID:9185503 PMID:20301336

Disease: Junctional epidermolysis bullosa with pyloric atresia
A severe form of junctional epidermolysis bullosa (JEB) characterized by generalized blistering at birth and congenital atresia of the pylorus and rarely of other portions of the gastrointestinal tract.
Identifier: ORPHA:79403
Parent terms: is a Junctional epidermolysis bullosa; is a Rare disease with odontological manifestation
